# LUZP1

Organism: Homo sapiens
Source: Harmonizome dataset Pathway Commons Protein-Protein Interactions
Set type: interacting protein
Association: protein-protein associations from low-throughput or high-throughput protein-protein interaction data
Measurement: association by data aggregation

leucine zipper protein 1. This gene encodes a protein that contains a leucine zipper motif. The exact function of the encoded protein is not known. In mice this gene affects neural tube closure. Alternative splicing results in multiple transcript variants. [provided by RefSeq, Dec 2008] (NCBI Entrez Gene Database, 7798)

Genes (643):
ABCA1, ABCA9, ABCB1, ABLIM1, ABLIM3, ABRA, ACACA, ACACB, ACTC1, ACTG1, ACTG2, ACTN1, ACTN4, ACTR2, ACTR3, ADAMTS20, ADNP, AGAP3, AGK, AGPAT1, AHNAK, AHNAK2, AIFM2, AJAP1, ALPK3,
AMPD2, ANLN, ANXA2, ANXA6, AP2A1, AP2B1, AP2M1, AP2S1, AP4B1, ARAF, ARFGAP1, ARG1, ARHGEF2, ARID4B, ARID5B, ARPC1A, ARPC2, ARPC3, ARPC4, ARPC5, ATAD3A, ATM, ATP5F1A, ATP5F1C, ATP5PO,
ATP6V1D, BAD, BAHCC1, BAIAP2, BCLAF1, BICRA, BLTP3B, BPTF, BRAF, BRD10, BRWD1, BUB1, C4A, CACNA1G, CALCOCO2, CALD1, CAMK2D, CAMKK1, CAPZB, CAVIN3, CBFB, CBL, CBLB, CBR1, CCDC6,
CCM2L, CD59, CDC25C, CDC26, CDC42EP1, CDK16, CDK17, CDK18, CDK5RAP2, CDV3, CENPV, CEP170, CEP170B, CEP55, CFAP91, CFL1, CFL2, CHAF1B, CKAP4, CLASP1, CLASP2, CLEC11A, CLSTN1, CNOT11, CNOT4,
CNTN5, CORO1B, CORO1C, CPSF2, CROCC, CRTC2, CRTC3, CSF1, CSMD2, CTBP1, CTR9, CTTN, CUL5, CYBA, CYFIP2, CYLD, CYP2U1, DACT1, DAPK3, DBN1, DDX24, DDX39B, DDX47, DDX5, DDX51,
DDX6, DENND1A, DENND3, DENND4A, DENND4C, DENND6B, DHX58, DHX9, DIP2B, DIRAS2, DLD, DLST, DMTN, DNAH8, DNAJA2, DNAJB12, DOCK11, DPM1, DST, DUSP15, DUT, DYNC1LI1, DYNLL1, DYNLRB1, EDC3,
EEF1A1, EEF1G, EEF2, EGFR, EHHADH, EIF4A1, EIF4A3, EIF4E2, ELFN1, EP400, EPB41L3, EPC1, EPPK1, ERBIN, ERP44, ETV3, ETV6, EXO1, EXOSC1, FAF2, FAM117B, FANCM, FASTKD1, FERMT3, FLII,
FLNA, FLNB, FN1, FOSL2, FOXC2, FOXO3, FRMD6, FRMPD4, FSCN1, FZD10, FZR1, GABRR1, GAPVD1, GARRE1, GEMIN5, GFPT1, GIGYF1, GIGYF2, GMFB, GPR158, GRB2, GRIP1, GRWD1, GSK3B, GSN,
GSTM1, GSTM3, GSTP1, GTF3C4, H1-1, H2AC19, H2AC4, H2AZ1, H2BC14, H2BC9, H3-3A, H3C2, H4C6, HADHB, HCFC2, HDAC4, HDAC5, HDAC7, HGS, HIRA, HK1, HNRNPA1, HNRNPA2B1, HNRNPC, HNRNPF,
HNRNPH1, HNRNPH2, HNRNPK, HNRNPU, HOXA10, HOXB5, HSD17B4, HSP90AB1, HSPA1L, HSPA5, HSPA8, HSPB1, HSPD1, HTRA1, IGF2BP2, IL16, IL1B, ILF3, IMMT, IMPDH2, INSM1, IPO7, IQGAP1, IRS2, IRS4,
ITGAL, ITPR3, JUN, KALRN, KANK2, KARS1, KCNG3, KIAA0319, KIAA0930, KIAA1671, KIF12, KIF1B, KIF1C, KIF20B, KLC2, KLC4, KLF10, KMT2A, KRT17, KRT18, KRT7, KRT8, KSR1, LARP1, LBX2,
LCN12, LGALS1, LGALS7B, LIMA1, LIMS1, LMNA, LMO7, LOX, LRP1B, LRRFIP2, LUC7L2, MAGEB10, MAGI1, MAP1A, MAP2K1, MAP2K2, MAP3K1, MAP3K2, MAP3K5, MAP3K7, MAP7D1, MARK1, MARK2, MARK3, MAST2,
MAST4, MATN4, MATR3, MAX, MCF2L2, MCM4, MCTP2, MED12L, MFHAS1, MIB1, MIDEAS, MPRIP, MRGBP, MRPL14, MRTFA, MTMR12, MTREX, MTRF1, MUC3A, MUC5AC, MYC, MYH10, MYH14, MYH9, MYL12A,
MYL6, MYO18A, MYO1A, MYO1B, MYO1C, MYO1D, MYO3B, MYO6, NADK, NAIP, NAV1, NAV3, NCKAP1, NCKIPSD, NCOR1, NCOR2, NELFA, NELFB, NEXN, NF1, NFIL3, NOMO2, NONO, NPC1L1, NPM1,
NPR1, NPTX2, NRDC, NUCLEOLIN, NUP98, OBSCN, OPHN1, OTUD4, PABPC1, PADI2, PAK4, PALD1, PARP8, PAWR, PCBP2, PCMT1, PDCD6, PDHA2, PDLIM4, PDLIM7, PDS5B, PFDN2, PFKFB2, PGD, PHF20,
PHF6, PHGDH, PHLDB2, PI4KB, PIK3C2A, PITX2, PKM, PKP2, PLA2G4A, PLEC, PLEKHA5, PLEKHA7, PLEKHH1, PLOD2, PLS3, PML, POLG, POLR3A, POP4, PPA2, PPFIA1, PPFIBP1, PPIA, PPIP5K2, PPM1H,
PPP1CB, PPP1R12A, PPP1R9B, PPP2R3B, PPP2R5D, PPP3CA, PPP6R3, PRDX1, PREX2, PRG4, PRKAR1B, PRKDC, PRMT5, PRR11, PRRC2A, PSMA3, PSMC1, PSMD2, PTBP1, PTPN11, PTPN13, PTPN14, PUM1, QPCTL, R3HDM1,
R3HDM2, RAB11FIP1, RAB11FIP2, RAB11FIP5, RACGAP1, RAD50, RAF1, RAG1, RAI14, RALGAPA1, RALGPS2, RAPGEF6, RASAL2, RBBP7, RBFA, RBFOX2, RBM10, RBM39, RCC2, REEP4, RFX7, RICTOR, RIMS2, RPL10, RPL12,
RPL18, RPL18A, RPL21, RPL23, RPL23A, RPL24, RPL26, RPL26L1, RPL27, RPL27A, RPL3, RPL30, RPL31, RPL35A, RPL36, RPL4, RPL7, RPLP2, RPP30, RPRD2, RPS11, RPS13, RPS14, RPS15A, RPS16,
RPS18, RPS2, RPS20, RPS21, RPS23, RPS25, RPS26, RPS27L, RPS28, RPS3, RPS3A, RPS5, RPS8, RPS9, RRM1, RRP1B, RTKN, RUNX1, RUNX2, RUVBL1, RUVBL2, S100A6, SACK1B, SACS, SAFB2,
SAMD4A, SAMD4B, SAMD9L, SBNO2, SCIN, SDF4, SDHA, SEC11C, SERPINH1, SETX, SGO2, SH3PXD2A, SH3RF1, SH3RF3, SHANK2, SHC1, SHE, SHKBP1, SHMT2, SHROOM3, SIPA1L3, SLC25A10, SLC25A3, SLC25A4, SMARCA5,
SMC6, SMTN, SMU1, SMYD4, SNRPD2, SNRPF, SNX19, SORBS1, SORBS2, SOS1, SP1, SPATA31H1, SPECC1, SPECC1L, SPTAN1, SPTBN1, SQOR, SRGAP2, SRP14, SRP9, SRSF10, SSBP1, ST6GALNAC6, STAM, STK3,
SUCLG1, SUCLG2, SVIL, SYNE1, SYNPO, TADA2A, TAF2, TANC2, TAOK2, TBC1D1, TBC1D22A, TBC1D22B, TBC1D4, TBC1D5, TBL2, TDG, TENM2, TEX2, THRAP3, TMEM131L, TMOD3, TMPRSS11A, TNFRSF18, TNPO1, TNR,
TNS2, TP53BP2, TPD52L1, TPH1, TPM1, TPM2, TPP1, TRABD2A, TRAK1, TRAP1, TRIM32, TRPM1, TRRAP, TSC2, TTC28, TUBA1B, TUBA4A, TUBB, TUBB3, TUBB4B, TUBB6, TUFM, TXN, UACA, UBA1,
UBA52, UBB, UBC, UBTF, UGDH, UQCRFS1, USP10, USP36, USP48, USP54, USP8, VAV2, VAV3, VIPAS39, VPS33B, WDFY3, WDR1, WIPF1, WNK1, XKRX, XRCC6, XYLT1, YAF2, YWHAB, YWHAE,
YWHAG, YWHAH, YWHAQ, YWHAZ, ZBTB18, ZBTB40, ZC3H18, ZC3H7B, ZCCHC8, ZFHX3, ZFP36L2, ZNF106, ZNF354B, ZNF541, ZNF586, ZNF703, ZNF740, ZZEF1

Link: http://www.ncbi.nlm.nih.gov/gene/7798
